# MYC (MYC proto-oncogene, bHLH transcription factor) (part 5 of 9)

Organism: Homo sapiens
Source: UniBind robust binding sites
Method: ChIP-seq peaks with a well-placed motif match, within 1000 bases of a transcription start site; from most of the collection's experiments

Genes with a site, most supported first, continued:
HSBP1L1 SLC39A3 ENSG00000267001 MATK XAB2 PET100 ENSG00000268400 RAB11B RAB11B-AS1 DNM2 MIR638 ZNF443 ENSG00000268870 AKAP8L BABAM1 ENSG00000269307 ENSG00000288837 LPAR2 ZNF536 GPATCH1 ZNF302 ENSG00000279329 ZNF234 ENSG00000289428 MYPOP
INAFM1 AC010519.1 LMTK3 AC011450.1 GARIN5A EMC10 KLKP1 ENSG00000269388 LINC01530 ZNF888 ENSG00000269646 PPP6R1 ZNF470 ZNF470-DT ZNF550 ZNF587 ZNF814 ZNF446 AC012313.7 RAD51AP2 NCOA1 LINC03063 CYP1B1-AS1 CYP1B1 AC093833.1
AC009236.2 SRBD1 ENSG00000212978 DEMA1 CCT4 B3GNT2 OTX1 ADD2 PRADC1 LOXL3 LOC102724497 GGCX ANKRD36BP2 ANKRD36 AFF3 MRPS9 MRPS9-AS2 NCK2 SOWAHC INSIG2 PTPN4 GLI2 TFCP2L1 AMMECR1L AC008063.2
FIGN SP5 LINC01124 GAD1 IGFBP2 PTPRN ENSG00000279964 HJURP COPS8 COPS8-DT SNAP25-AS1 ZNF133 HM13-AS1 SNTA1 DBNDD2 KCNB1 HRH3 STMN3 TBX1 AC007731.3 P2RX6 BCRP2 UBE2L3 ENSG00000275942 LARGE1
DMC1 EP300 ENSG00000182257 PPARA TTC38 PLXNB2 CDCP1 ENSG00000288718 LAMB2 BSN BSN-DT PCBP4 ABHD14A-ACY1 ABHD14A TAFA4 EIF4E3 GXYLT2 SLC35G2 ECT2 PIK3CA MCF2L2 EPHB3 ETV5 ENSG00000289971 DOK7
MSX1 ZNF518B ENSG00000287154 ENSG00000289761 IGFBP7 IGFBP7-AS1 AC111197.1 BTC ARHGAP24 ETNPPL EDNRA ENSG00000287292 FHIP1A FHIP1A-DT PLRG1 PDGFC ENSG00000250622 MSMO1 AC099343.2 SLC12A7 RN7SKP73 ROPN1L ENSG00000250600 C5orf22 NPR3
EGFLAM-AS4 IL6ST IL6ST-DT KGD4 OCLN SSBP2 TMEM161B TMEM161B-DT FAM174A FAM174A-DT MARCHF3 CXXC5-AS1 VTRNA1-3 MIR145 KCNIP1 LMAN2 CNOT6 MAK FAM8A1 ENSG00000286885 H2AC4 H2BC11 ENSG00000224157 MICB NEU1
RNF5 PSMB8-AS1 PSMB8 AL645941.1 PEX6 COL19A1 KHDC1-AS1 ENSG00000243501 MYO6 CEP57L1 FYN PTPRK ENSG00000289190 SNORD101 UST ENSG00000285991 MIR4466 AL355297.2 ENSG00000112541 FSCN1 AHR LOC101927609 ENSG00000283321 HDAC9 TWIST1
ENSG00000286507 HOTAIRM1 FKBP14 EGFR ENSG00000282381 GTF2IRD2B CFAP69 ENSG00000289836 BHLHA15 TRAPPC14 CASTOR3P GNB2 LINC02577 ENSG00000273270 ENSG00000242588 KRABD3 KCNH2 AC005486.1 GS1-24F4.2 XKR5 NEFL AC084262.1 UNC5D BRF2 POMK
RDH10 PEX2 ENSG00000288756 PAG1 CIBAR1 CIBAR1-DT TMEM67 ZFPM2 DNAAF11 PHF20L1 ENSG00000181135 SCRT1 UBAP1 TRMT10B WNK2 SLC71A3P GALNT12 LOC124902229 ZNF189 MRPL50 RNF20 PSMD5 GSN DAB2IP LHX6
ZBTB34 PIP5KL1 PHYHD1 FAM78A BARHL1 TSC1 MIR548AW MIR4669 KCNT1 NACC2 CARD9 ENSG00000289701 EGFL7 DIPK1B TMSB4X SCML1 PHKA2 ENSG00000286724 CCDC22 KANTR AL591212.1 BRWD3 LOC124905202 GLA HNRNPH2
ZCCHC18 ENSG00000235189 GPC4 LDOC1 SPANXA2-OT1 MECP2 PLXNA3 SLC10A3 FAM3A PRKY ENSG00000289826 PRKCZ-DT PRKCZ ARHGEF16 ENSG00000226944 NPPB KIAA2013 CROCC ENSG00000259984 SYTL1 XKR8 FABP3 PSMB2 MNMIP1 AKIRIN1
TESK2 ENSG00000288208 TRABD2B TCEANC2 TMEM59 TM2D1 CTH LRRC8D ENSG00000272931 GFI1 RWDD3 RWDD3-DT DPYD SLC35A3 AC118553.1 ENSG00000283761 IGSF3 NBPF8 EMBP1 AL592494.2 NBPF15 GPHRB C1orf56 RORC IL6R-AS1
EFNA3 ENTREP3 BCAN-AS2 GPR161 TDRD5 SMG7 NEK2-DT DISP1 CAPN2 CHRM3 CATSPERE LINC02897 ENSG00000229672 KIAA1217 BMS1P1 ENSG00000254271 AC022387.2 ADAMTS14 DDIT4-AS1 RNA5SP321 GOT1 GOT1-DT BLOC1S2 SFXN3 MIR4482
RBM20 FGFR2 MGMT PAOX SIRT3 PSMD13 HRAS RASSF7 LMNTD2 IRF7 PIDD1 ASCL2 WT1 WT1-AS ENSG00000278822 ENSG00000273677 EXT2 UBE2L6 ENSG00000289635 POLR2G MIR7155 ENSG00000289259 ENSG00000254762 RAB1B ARHGEF17-AS1
LINC02762 ZBTB16 TLCD5 DDX25 IGSF9B EMG1 PHB2 ENSG00000290146 CLSTN3 GPR19 H4C16 STRAP SSPN PTHLH ENSG00000289229 WNT1 DAZAP2 ZBTB39 CAPS2 PPP1R12A PPP1R12A-AS1 AC091214.1 NEDD1 GNPTAB TCP11L2
RAD9B ENSG00000278993 RNF10 LOC128071547 ENSG00000280138 SKA3 MRPL57 ENSG00000237879 ZC3H13 CPB2-AS1 SLAIN1 MIR3665 MIR4500HG LINC00460 TOX4 RAB2B DAD1 NFATC4 LINC01551 AL133485.3 PSMA3-AS1 TOMM20L ENSG00000258658 PRKCH EXD2
AC005280.1 ZNF410 ENSG00000259319 ISM2 CLMN LINC02292 ATG2B GSKIP EML1 LINC02323 ENSG00000289862 CDC42BPB ENSG00000289207 KIF26A ENSG00000258748 AKT1 AHNAK2 APBA2 GCHFR WDR76 B2M PATL2 GATM AC025580.3 POLR2M
SNX22 MIR4512 PIAS1 THAP10 CD276 SCAMP2 SCAMP5 STARD5 LOC105370921 ENSG00000176700 POLGARF MIR9-3HG AC133637.2 VPS33B VPS33B-DT AC068831.6 ENSG00000284946 Z92544.2 WDR24 SSTR5-AS1 RAB26 PDPK1 ENSG00000260565 AC004233.1 SLX4
CRYM SCNN1G COG7 LOC124903667 PPP4C CSNK2A2 LINC01572 AC009139.1 GINS2 SLC22A31 HIC1 DERL2 MIS12 MED31 C17orf100 CLDN7 TMEM220 TMEM220-AS1 ENSG00000285220 LOC100287808 CWC25 MIR4727 SMARCE1 AC073508.3 DHX58
CAVIN1 NBR1 ENSG00000267002 ENSG00000264070 IGF2BP1 AC091133.3 AC015813.4 ENSG00000290039 SMARCD2 SAP30BP-AS1 RN7SL454P AC100791.2 ENDOV RNF213-AS1 RFNG GPS1 ROCK1 AC027449.1 ANKRD29 CDH2 DSC3 DSG2 SETBP1-DT RNF152 ENSG00000279753
SBNO2 RPL7P50 SLC44A2 PRKACA LOC124904642 BST2 GMIP ZNF43 IGFLR1 APLP1 MIR4530 CCNP ZNF225-AS1 ENSG00000267173 ZNF285 PPM1N ZNF649 LOC137778871 ZNF813 ZNF586 AC012313.9 AGBL5 LINC01460 YIPF4 RNU6-951P
CRIPT EFEMP1 ENSG00000288986 CNRIP1 EGR4 RNU2-63P LOC105374852 ADRA2B NPAS2 RPL31 AC016738.1 TSLIG2 ENSG00000272994 SEPTIN10 EN1 ENSG00000275372 SCN9A PPIG COQ10B PECR TMEM169 SPEGNB NPPC SH3BP4 ENSG00000235151
TBC1D20 ENSG00000273998 SULF2 SPATA2 NFATC2 ENSG00000215440 ENSG00000228340 ENSG00000130703 LKAAEAR1 ITSN1 CRYZL1 CBR3 AATBC MIR6815 AC006547.2 TMEM191A PRAME PRAME-AS Z99774.1 MIATNB ENSG00000276991 TTC28 KREMEN1 AC000035.1 OSBP2
RTCB TOM1 AL008635.1 SH3BP1 ENSG00000285304 ENSG00000291015 AL121672.3 CELSR1 ENSG00000288754 SYCE3 ENSG00000290072 KAT2B PLXNB1 ENSG00000235058 AC137936.1 GPR27 ENSG00000285708 LINC00870 ARL13B NSUN3 DHFR2 AC093010.2 MYLK GATA2 COPG1
PIK3R4 B3GALNT1 PDCD10 GPR160 CAMK2N2 MCF2L2P1 CLDN1 ENSG00000226435 ENSG00000291192 TADA2B ENSG00000284636 RNA5SP155 HS3ST1 NKX3-2 NCAPG DCAF16 ENSG00000248444 TBC1D1 ATP8A1 ENSG00000260519 KCTD8 SPATA18 SCD5 TBCK AIMP1
PITX2 RNF150 LSM6 GATB TLL1 GPM6A AHRR CEP72 ENSG00000249650 ZDHHC11B LOC124906471 ENSG00000288549 IRX4 OTULINL DROSHA HCN1 PPWD1 CENPK ENSG00000271714 FAM169A AP3B1 MSH3 DHFR AC008840.1 SEMA6A
SEMA6A-AS2 ENSG00000249996 PPIC KIF3A IK NDUFA2 MIR3655 PCDH1 SPRY4 ARHGAP26 KCTD16 ARHGEF37 RARS1 INSYN2B RANBP17 SNORD96A SERPINB1 TUBB2B SYCP2L H2AC6 H2BC4 ENSG00000288587 FANCE STK38 MDFI
POPDC3 SLC16A10 TRAF3IP2 PERP RAET1K AKAP12 AFDN PSMB1 AC092428.1 ENSG00000188365 ENSG00000276528 HOXA5 ENSG00000281039 ELMO1 RALA AC004837.4 ZMIZ2 CLDN4 CLIP2 ENSG00000287815 SNORA14A CACNA2D1 TAF6 CNPY4 NYAP1
AC092849.3 ACHE AP1S1 SLC26A4 GRM8 ENSG00000277269 ZNF425 RN7SL521P TRMT9B BIN3 AC105046.2 FAM110B NKAIN3 ENSG00000285971 TTPA SNX16 LINC02235 RUNX1T1 GEM OSR2 RSPO2 ENSG00000272172 MROH6 SLC1A1 CDC37L1
CDC37L1-DT BNC2 ENSG00000231909 AQP3 CNTFR FBXO10 PRUNE2 NTRK2 AL353743.2 KIF27P2 FKTN FKTN-AS1 SH2D3C ASB6 PPP1R26 EXD3 NOXA1 AL672277.1 ARHGAP6 NHS KDM6A JADE3 GPKOW RBMX2 PHF6
RTL8C FMR1 FMR1-AS1 ENSG00000274086 ENSG00000063587 DNASE1L1 RAB39B DDX3Y TXLNGY BCORP1 SCNN1D CEP104 DFFB ESPN ALPL EPHA8 CLIC4 RUNX3 AL512288.1 AC092265.1 ENSG00000284543 NCDN KIAA0319L AGO4 MACF1
RIMS3 RIMKLA CFAP144 LURAP1 RPL21P25 CPT2 MIR4781 AL357078.2 F3 ENSG00000288736 GSTM4 NOTCH2 NBPF26 NOTCH2NLR NBPF20 PIAS3 RNVU1-6 ENSG00000233396 AC239799.2 H2AC21 C2CD4D S100A1 S100A13 SNAPIN AL358472.4
SNHG28 LOC124904434 IGSF8 C1orf226 ENSG00000234142 ZNF281 ADORA1 ENSG00000234775 ZC3H11A ZBED6 MAPKAPK2 ENSG00000237074 SYT14 ENSG00000203706 TLR5 LOC124904522 AL122008.1 LNCATV CEP170 LINC02774 LOC105376387 SEC61A2 MIR1915HG ALOX5 AL138767.1
PAPSS2 CNNM1 FGF8 ARMH3 SH3PXD2A-AS1 NKX1-2 JAKMIP3 ENSG00000287935 RRM1 CAVIN3 ENSG00000254554 ENSG00000289990 LRP4 DAGLA MYRF ASRGL1 AP003306.2 SNORA57 CSKMT ENSG00000255432 C11orf98 TTC9C COX8A ENSG00000256100 CAPN1
CAPN1-AS1 AP5B1 PITPNM1 INPPL1 NEU3 KLHL35 LOC124902723 CCDC90B ENSG00000255234 FZD4 FZD4-DT NCAM1 ARCN1 AP004609.1 CBL THCAT155 CCND2 ENSG00000285901 A2ML1 HTR7P1 DERA SOX5 DNAI7 ETFRF1 PDE1B
GIHCG PHLDA1 AC138123.1 TMCC3 RIC8B ENSG00000257545 SVOP ENSG00000279630 FOXN4 AC027290.1 AC138466.1 LINC02361 GJA3 LATS2 FLT3 COG6 DOCK9 ZIC5 MCF2L METTL17 DHRS4L1 PSME1 LTB4R2 CIDEB NPAS3
FRMD6 AL365295.1 C14orf39 PRKCH-AS1 AL359232.1 ACTN1-DT PAPLN MIDEAS-AS1 ALKBH1 SLIRP GPR68 ENSG00000289840 CRIP2 ARHGAP11B CCDC32 ONECUT1 CCPG1 PIERCE2 AC018904.2 CPLX3 SV2B AC127520.1 FAM169BP CASKIN1 ATF7IP2
NOMO1 COX6A2 AC026471.5 LOC124900375 DOK4 AC010542.4 PHAF1 HSF4 AC027682.4 CDH3 VPS4A FA2H LINC01229 MAFTRR KIAA0513 ENSG00000289551 ENSG00000260944 ABR AC099684.3 CD68 BORCS6 AC005703.2 ZNF286A ENSG00000255104 PRPSAP2
SARM1 TMEM132E TMEM132E-DT TAF15 AC015849.2 NPEPPSP1 ERBB2 NKIRAS2 ENSG00000267340 LOC124904138 PLCD3 EFCAB13 ENSG00000263293 SP2 ENSG00000264920 ENSG00000263798 NXPH3 ENSG00000253102 GDPD1 ACE DCAF7 ENSG00000288894 ICAM2 PGS1 C1QTNF1
C1QTNF1-AS1 SIRT7 MYL12B MYL12-AS1 DLGAP1 LINC01902 MRO ZNF516 FGF22 ENSG00000267530 LOC101928450 ENSG00000288906 DAPK3 HDGFL2 ZNF414 ADAMTS10 UBL5 PIN1 PIN1-DT ENSG00000267082 NDUFB7 ENSG00000279198 AC008764.7 ABHD8 BISPR
MAP1S ISYNA1 ENSG00000290058 U2AF1L4 ENSG00000188223 PSENEN ENSG00000267120 ZNF585A EID2B AC011500.3 TMEM145 HNRNPMP2 AC022154.1 AC008655.2 AC008750.5 ZNF614 RSAD2 CMPK2 GREB1 TTC32 ENSG00000271991 AC012506.2 GAREM2 CIMIP2C PKDCC
FBXO11 ERLEC1 CIMIP6 DGUOK-AS1 TCF7L1 MGAT4A RALB CLASP1 NIFK-AS1 HS6ST1 NCKAP5-AS2 NXPH2 LYPD6 CACNB4 DPP4 ENSG00000230918 DLX1 PLEKHA3 SESTD1 HIBCH PARD3B ADAM23 RPL37A RPL37A-DT ENSG00000233143
CFAP65-AS1 AGFG1 MIR5703 ESPNL RBCK1 RASSF2 THBD PROCR JPH2 MIR3646 PLTP ENSG00000225806 CTSZ TAF4 ENSG00000225978 HAR1B ENSG00000274915 KCNQ2 PTK6 SLC2A4RG LOC105372753 HUNK ENSG00000223799 IL10RB CLDN14-AS1
ENSG00000289221 GET1-SH3BGR ENSG00000288593 TRPM2 DGCR5 SCARF2 SGSM1 ASPHD2 NEFH ASCC2 CASTOR1 DUSP18 HMGXB4 NPTXR ENSG00000226954 BX539320.1 MIR6821 OXTR PRRT3 IRAK2 HDAC11 HDAC11-AS1 CCDC174 SUSD5 FBXL2
LOC124909362 ZNF501 MIR6872 CFAP20DC ENSG00000243295 VGLL3 CPOX PCNP ENSG00000244300 LINC02014 NMNAT3 ERICH6 ERICH6-AS1 RSRC1 SMC4 SERPINI1 AC069243.1 ENSG00000206120 ATP11B ENSG00000240063 C3orf70 ENSG00000197099 TPRG1 ENSG00000234076 FAM43A
AFAP1 LOC389199 ENSG00000287778 PGCKA1 KLHL5 RBM47 SLC30A9 CXCL3 FAM47E-STBD1 SNCA SNCA-AS1 ATOH1 MAP9 AC116351.2 IRX2 ENSG00000186493 AC010634.1 RETREG1-AS1 AC022113.1 GOLPH3 ENSG00000272086 CDC20B KCNN2 SLC27A6 AC008406.3
FBXO38 ENSG00000247199 SMIM3 CYFIP2 ENSG00000253653 ADAM19 ENSG00000279204 MIR3142HG ENSG00000253978 ARL10 ZNF879 FOXF2 NQO2-AS1 NQO2 LINC01108 H2AC10P H2BC10 ENSG00000290789 LOC101928743 H4C12 TCF19 CCHCR1 LINC03219 ENSG00000289559 C6orf132
BICRAL SH3BGRL2 NT5E LOC128092253 MTFR2 C6orf118 FAM20C RADIL AC093620.1 SNX10-AS1 HOXA10 AC004549.1 AC005154.3 DPY19L2P1 INHBA COA1 ENSG00000223475 RBM48 ENSG00000231170 LMTK2 TMEM130 RELN MKLN1-AS DENND11 TCAF1
ZNF282 ZNF767P MTMR9 AF131216.4 FAM86B2 MICU3 ENSG00000289225 VPS37A CNOT7 CSGALNACT1 FHIP2B ENSG00000253125 LOXL2 AC107373.2 AC107373.3 RNF122 ENSG00000253569 ZNF703 SFRP1 VCPIP1 ENSG00000287230 CA13 ENSG00000258256 ESRP1 POLR2K
NCALD ENSG00000281641 SAMD12 FER1L6-AS1 NAPRT ENSG00000279605 EPPK1 PARP10 PLGRKT CDKN2B-AS1 LOC730098 AL162231.2 ENSG00000261215 APBA1 TRPM3 AL162585.1 NINJ1 PHF2 ERP44 INVS TMEFF1 PTPN3 INIP ATP6V1G1 AC006450.1
ZBTB43 GTF3C5 LOC105376306 CACFD1 FAM163B SNORA17B RNF224 ARSD MID1 HCCS HCCS-DT OFD1 TRAPPC2 CDKL5 MAOA SLC35A2 USP27X-DT USP27X CCNB3 LOC105373244 UPRT ZNF711 TCEAL4 NXT2 SEPTIN6
INTS6L INTS6L-AS1 TMEM185A ENSG00000260081 CCNQ DUSP9 ARHGAP4 TAFAZZIN VBP1 AL645608.8 RNU5E-1 AL021155.5 ENSG00000237301 MFAP2 NBPF3 MYOM3 SELENON MTFR1L AL020996.1 TMEM200B SERINC2 BMP8A MKNK1 PLPP3 RAVER2
LRRIQ3 FPGT FPGT-TNNI3K AL353651.1 ADGRL2 ENSG00000233008 LINC01140 HFM1 EPHX4 ENSG00000289483 PALMD S1PR1 SLC6A17 KCNA3 RNVU1-15 POLR3GL ANKRD34A LOC124904634 BCL9 RNVU1-7 NES AL592295.4 AL592295.5 FIRRM METTL18
AXDND1 CEP350 AL353708.1 MR1 IL20 RPS6KC1 MTARC2 HHIPL2 LOC102723834 AC099066.1 ENSG00000275406 RNA5S17 PCNX2 ENSG00000251508 MIR4428 LINC00707 ENSG00000285988 ENSG00000235410 C10orf67 C10orf67-AS1 MPP7 ENSG00000282996 RASGEF1A RASSF4 TMEM72-AS1
AL353801.3 CDK1 ARID5B ZNF365 ENSG00000285837 LOC283045 MACROH2A2 AC073389.1 CCSER2 GRID1 HHEX ELOVL3 PSD ADD3-AS1 CCDC186 MIR2110 VWA2 ENO4 AL451069.2 EPS8L2 DUSP8 KRTAP5-AS1 APBB1 ZNF143 ZNF143-AS1
AC124276.1 NUCB2 ELP4 IMMP1L KIAA1549L BSCL2 LINC02724 LOC105369344 ENSG00000290026 MAP3K11 CORO1B CPT1A PPFIA1 ENSG00000289074 SERPINH1 PDGFD ENSG00000289553 FLI1 CCND2-AS1 AC023790.2 ST8SIA1 LRRK2 LINC01779 AC090630.1 DDN-AS1
ENSG00000251151 ENSG00000273049 NFE2 MARCHF9 MSRB3 KCNMB4 GLIPR1L2 KRR1 TMTC2 KITLG LOC105369885 AC010205.1 CHST11 NUAK1 ABTB3 WSCD2 PHETA1 LINC02356 RPL6 ENSG00000290033 ENSG00000280354 MIR5188 LNX2 AL139383.1 SUPT20H
CAB39L PCDH9 KLF12 LMO7 LMO7-AS1 ARHGEF40 HAUS4 MIR4707 CHMP4A ENSG00000254692 NOVA1 NOVA1-DT COCH NEMF FERMT2 AL352979.4 CDKN3 PLEK2 COX16 TTC9 TTC8 TC2N AL132712.1 NIPA1 ARHGAP11B-DT
ARHGAP11A ENSG00000262728 ARHGAP11A-SCG5 FMN1 LOC105370759 RMDN3 JMJD7-PLA2G4B JMJD7 AC020659.2 SERINC4 SECISBP2L COPS2 ENSG00000259467 ENSG00000259712 ATOSA OAZ2 IGDCC3 IGDCC4 COMMD4 PRC1 TTC23 MRPL28 CACNA1H PRSS21 MMP25
IL32 AC025283.2 VASN GRIN2A SNX29 NPIPB2 MIR365A ARL6IP1 ENSG00000260342 THUMPD1 MOSMO AC092119.3 TNRC6A KATNIP GTF3C1 ENSG00000238045 ZNF785 AC093249.2 ENSG00000260057 IRX3 GNAO1 GNAO1-DT ZDHHC1 GFOD2 IL34
DHX38 TXNL4B MON1B DYNLRB2 ENSG00000259867 CDYL2 FENDRR ENSG00000289423 RILP ENSG00000229782 BCL6B KDM6B UBB ZNF287 MPRIP MIR6777 AC007952.4 SNORD3D KCNJ12 KSR1 PIGS RASL10B RDM1 MED1 HOXB7
KAT7 PPP1R9B AC005920.4 VEZF1 ENSG00000280233 TLK2 KCNH6 CEP112 LGALS3BP ENSG00000290024 MIR657 MIR3065 MIR338 AC110285.5 MIR4740 AC011731.1 ATP8B1 NETO1 AC103808.3 ADAMTSL5 AC005256.1 ENSG00000275468 ANGPTL4 MIR4999 ZNF559
ZNF559-ZNF177 ENSG00000283108 PLPPR2 ENSG00000267519 NOTCH3 B3GNT3 AC005759.1 SLC25A42 AC008798.2 AC005597.1 LOC124904701 FXYD7 ENSG00000267375 DLL3 PINLYP PLAUR CBLC CLPTM1 TMEM160 SELENOW PPP1R15A SNORD32A SNORD33 SNORD34 ZNF765
DNAAF3 LOC124904795 CCDC106 EPN1 AC008735.2 ZNF773 ZNF417 ENSG00000269476 ENSG00000236008 IAH1 KCNF1 LINC01376 MIR4757 ZNF513 KRTCAP3 SPDYA AC097724.1 LBH ENSG00000271443 DHX57 MORN2 CCDC85A ENSG00000233723 ENSG00000226819 TGFA
CYP26B1 SPR MOGS AC005041.5 TTC31 CCDC142 CTNNA2 RETSAT ELMOD3 C2orf68 LINC03052 ENSG00000291126 ENSG00000291176 LONRF2 POU3F3 WASH2P SCTR-AS1 GYPC AMER3 LOC124907890 KIF5C LYPD6B LINC02478 IFIH1 B3GALT1
AC073050.1 ENSG00000214369 AC007405.2 HOXD1 HAGLR MIR7704 CAVIN2 ENSG00000233766 HECW2 FZD7 AC069148.1 ACADL RNF228 SP110 ITM2C NMUR1 ENSG00000277986 MSL3P1 GBX2 C20orf96 MMP24OS SNORA71D RBPJL EYA2 ENSG00000273812
ENSG00000289634 MYT1 RIPK4 ENSG00000289513 ENSG00000182912 TUBA8 LRRC75B MTMR3 RNF215 TIMP3 TPTEP2-CSNK1E DDX17 SEPTIN3 LINC00898 EPIC1 MIR3667HG CIMAP1B TMEM40 EAF1 METTL6 AC090948.2 SATB1 TOP2B STAC MYD88
MYRIP VIPR1 CCDC13 ZNF502 NICN1 ENSG00000283189 SEMA3F ERC2 SPATA12 LOC105377155 CHMP2B MIR4795 CBLB ENSG00000288848 PLCXD2 SPICE1 ENSG00000285943 AC108693.2 RAB6B CEP70 ARHGEF26 ARHGEF26-AS1 PTX3 AC026316.2 PIK3CA-DT
GPS2P2 LINC02028 ENSG00000214145 CPLX1 ENSG00000273179 HTT TMEM128 ENSG00000289032 CFAP184 ENSG00000250634 LDB2 FAM184B SLIT2 KIT RPL34 DCLK2 SPATA4 AC108169.1 STOX2 CTNND2 MTMR12 SPEF2 PTGER4 ENSG00000289540 GHR
ADGRV1 ENSG00000280104 AC008667.3 AC008667.4 YIPF5 CSF1R CCNJL ENSG00000279821 MYLK4 ENSG00000288840 AL031123.5 DSP CARMIL1 H1-3 H2BC14 H2AC14 HLA-B ILRUN ILRUN-AS1 LINC02542 TPBG TBX18 ENSG00000236347 TSPYL1 TXLNB
ENSG00000232618 LRP11-AS1 TIAM2 FNDC1 ELFN1-AS1 LOC124901582 UMAD1 ENSG00000283549 HOXA11-AS HOXA13 ENSG00000243766 ENSG00000276609 JAZF1 ENSG00000234336 EPDR1 LOC124901619 ADCY1 IGFBP3 IKZF1 RUNDC3B PDK4 ENSG00000284627 ENSG00000284707 MIR4658 SAP25
PCOLCE PCOLCE-AS1 TRIM56 FAM185A AC105052.5 SAMTOR GPR85 PRRT4 IRF5 TSPAN33 CNTNAP2 ZNF786 ENSG00000284724 ZDHHC2 HR HRURF ASNSP1 AC064807.3 NCOA2 UBE2W ENSG00000258677 ENSG00000286113 PKIA AC084346.1 VIRMA
VIRMA-DT DPY19L4 STK3 ENSG00000285982 ANGPT1 MTBP MRPL13 LOC105375754 LINC02055 KCNK9 MAPK15 OPLAH AL353732.1 PLAA RIGI MYORG FANCG CREB3 TLN1 CLTA LOC107984035 AL162412.1 SEMA4D SYK ASPN
SUSD3 SLC71A2 ZNF782 CTSV HSDL2 GGTA1 GOLGA2 SWI5 AIF1L AJM1 REPS2 ENSG00000289570 HSD17B10 MAGED2 KIF4A PDZD11 FOXO4 CHIC1 MAP2K4P1 LL0XNC01-250H12.3 ENSG00000288597 RADX MORC4 PLS3 PGRMC1
APLN ZNF449 ZNF75D HMGB3 NSDHL CETN2 ZFY MXRA8 RNF207 HES2 LRRC38 LOC107984918 ENSG00000235084 SYF2 AL031432.4 TMEM50A SFN ATP5IF1 ENSG00000290123 CSMD2 AL354702.2 CCDC30 ENSG00000288955 RNU5D-1 HOOK1
ZRANB2-DT ST6GALNAC3 RN7SL692P AC104453.1 RTCA ENSG00000224616 SYPL2 AL390242.1 RNVU1-31 ENSG00000274020 ENSG00000280649 ENSG00000285062 MINDY1 SEMA6C ENSG00000289288 HAX1 ENSG00000228917 USP21 ENSG00000227141 PTGS2 ENSG00000273129 NEK7 ENSG00000290125 EIF2D YOD1
SLC30A10 AL359979.1 SEPTIN7P13 ENSG00000291068 SDCCAG8 AL451007.2 C1orf202 TRIM58 DIP2C TAF3 CCDC3 BEND7 ENSG00000227175 ACBD7 JCAD ENSG00000254929 TSPAN15 EIF4EBP2 PCBD1 PLAU NUTM2B-AS1 NUTM2E LOC642361 IFIT3 PPP1R3C
HIF1AN CFAP43 AL360182.2 MIR3663HG MIR3663 LHPP ECHS1 ENSG00000289568 SYT8 AC051649.1 SYT9-AS1 PPFIBP2 LGR4 LGR4-AS1 PRRG4 C11orf91 LMO2 KBTBD4 NDUFS3 MIR1908 TIGD3 ENSG00000289231 SLC25A45 TALAM1 FAM89B
SSH3 ENSG00000254610 ENSG00000290995 SHANK2 P2RY2 LOC124902709 POLD3 USP35 KCTD21 TMEM126A AP000757.2 UBASH3B ENSG00000255045 MSANTD2 MSANTD2-AS1 PUS3 CCDC77 ENSG00000151067 LOC100419928 LINC00937 ENSG00000284673 MIR614 AC092112.1 ARHGDIB ALG10
ENSG00000250432 LINC02381 CDK2 PMEL AC025162.1 IKZF4 LOC390332 TMBIM4 ENSG00000257839 AC010201.3 ENSG00000287454 MAP1LC3B2 P2RX7 AC079949.2 ENSG00000234685 ENSG00000262619 LSP1P1 ENSG00000276958 MTUS2 LHFPL6 RUBCNL NEK5 LOC101929657 FGF14-IT1 FGF14-AS2
NALF1 COL4A2-AS1 DCUN1D2 SLC9D1 TMEM255B FOXG1 SNX6 MBIP AL132857.1 SEC23A SEC23A-AS1 LRFN5 ENSG00000258568 ENSG00000285774 PELI2 AL138995.1 DACT1 DAAM1 PLEKHH1 ARG2 CCDC177 AC005280.2 ENSG00000285006 RPS6KL1 AF111169.2
TMEM63C TMED8 SAMD15 GALC MOK ANKRD9 IGHV4-30-2 IGHV4-80 MKRN3 GABRA5 CHRNA7 ENSG00000137843 OIP5 NUSAP1 MAPKBP1 ZNF106 AC009560.1 RBPMS2 ANKDD1A SKOR1-AS1 CELF6 ENSG00000273025 RASGRF1 MINAR1 IL16
BNC1 MIR9-3 U7 ENSG00000288991 LRRC28 RHBDF1 CEROX1 SOX8 AC004233.2 LOC124903629 AC026458.2 LITAF GDE1 PDZD9 PRR14 RNF40 CFAP119 CBLN1 AMFR PDXDC2P ENSG00000290709 PDXDC2P-NPIPB14P ENSG00000260537 MAF ATMIN
ENSG00000260213 COX4I1 EMC8 AC126696.1 AC135782.3 NXN ATP2A3 WSCD1 DLG4 NLGN2 TMEM256 ENSG00000262481 LYRM9 ENSG00000266202 UNC119 CPD LOC101929494 TNS4 COASY VPS25 COPZ2 MIR152 NGFR MRPS23 HEATR6
ENSG00000267416 FDXR ITGB4 AC087289.5 EXOC7 LOC112268198 FN3K COLEC12 ADGRA3P1 ZNF521 PSTPIP2 HAUS1 MYO5B LOC105372143 PARD6G-AS1 RNU6-1223P ATP8B3 STAP2 ENSG00000267299 GPR108 ENSG00000267986 ZNF266 ENSG00000287275 OLFM2 SWSAP1
AC024575.1 ZNF433-AS1 NIBAN3 ENSG00000273654 KLHL26 ZNF724 CEP89 FAAP24 SCN1B LRFN3 ZNF570 ZNF569 AC010605.1 PAF1 MED29 ZNF780A AC005614.1 ENSG00000269749 ENSG00000267188 ZNF229 CCDC8 PNMA8A ZNF611 PRKCG AC245052.1
ZNF211 UBE2M MBOAT2 ENSG00000290023 HS1BP3 ENSG00000286707 CRIM1-DT BOLA3 BOLA3-DT ANKRD36C RFX8 AC018730.1 ACOXL MIR1302-3 ENSG00000287165 RPL23AP7 AC012306.2 CXCR4 BAZ2B-AS1 ENSG00000254552 CIRSR SCRN3 CWC22 AKAP19 AOX1
NBEAL1 PLEKHM3 TNS1 CATIP-AS1 ENSG00000288819 RNF25 STK36 SLC4A3 COL4A4 COL4A3 DAW1 ENSG00000183514 SLC16A14 AC013726.1 GBX2-AS1 ADRA1D OVOL2 VSTM2L MAFB RIMS4 CDH22 LOC112268270 LOC105372705 ATP5MFP1 MIR6508
BACE2 MX1 AP001062.1 ENSG00000230061 PTTG1IP ENSG00000289009 COL6A1 GP1BB MED15 LRRC74B ENSG00000206145 ENSG00000290799 PPIL2 ENSG00000289564 GGT5 UQCR10 ELFN2 PDGFB RPL3 SNORD43 L3MBTL2 TNFRSF13C NAGA Z99716.2 SERHL2
PHF21B WNT7B TAFA5 AL022328.1 SBF1 MAPK8IP2 CAND2 MIR4442 LINC01985 CNOT10 CSPG5 DOCK3 MIR4787 ADAMTS9-AS2 PDZRN3-AS1 CLDND1 CLDND1-AS1 OSBPL11 CHST13 SLCO2A1 ENSG00000289086 MME IFT80 NLGN1 FGF12-AS2
AC069213.1 ENSG00000289747 TM4SF19 ENSG00000273331 AC024560.1 AC024560.5 RNA5SP152 ENSG00000284648 RAB28 SEL1L3 RNU7-11P BEND4 ARL9 CXCL2 ENSG00000289241 PARM1 MAPK10 ADH5 LOC100507053 RPL34-DT BBS7 BBS7-DT FAT4 AC097462.3 ELMOD2
IL15 AC097372.1 DCHS2 TMEM144 FBXO8 CEP44 HPGD ENSG00000251584 SDHA CCDC127 ENSG00000286001 TPPP ENSG00000289088 ENSG00000279908 IRX1 ANKRD33B ENSG00000248693 GUSBP1 FST ESM1 CERT1 POLK COX7C LYSMD3 ELL2
AC009126.1 ADAMTS19 TGFBI PCDHAC1 ADRB2 CSNK1A1 AC091820.2 KCNIP1-AS1 MIR3912 ENSG00000288737 KIAA1191 GPRIN1 DDX41 ENSG00000233937 FAM50B RPS25P7 NRN1 ELOVL2 ELOVL2-AS1 SMIM13 BTN3A1 GUSBP2 H2AC12 ZNF184 AL021918.5
ZNF165 AL121944.1 MICB-DT VPS52 RPS18 TAPBP CPNE5 MEI4 RIPPLY2 AL139232.1 RNGTT ENSG00000289931 UFL1 LIN28B-AS1 HEBP2 LOC124900217 AL596442.2 AC092171.4 LINC02983 ETV1 ENSG00000290106 HOXA1 ENSG00000253552 HOXA7 ADCYAP1R1
SEPTIN7 GPR141 ENSG00000290149 GTF2IP4 SPDYE10 COL26A1 EFCAB10 NRCAM FOXP2 PTPRZ1 TPI1P2 UBE2H ENSG00000244036 MTPN KLRG2 ZNF212 ZNF746 ZNF862 NUB1 SOX7 TDH-AS1 EGR3 LOC254896 ENSG00000284956 NKX3-1
CCDC25 INTS9 PLEKHA2 TOX-DT TOX CA8 C8orf34-AS1 CALB1 TMEM74 MAFA DOCK8 GLDC PTPRD PTPRD-DT MIR31HG DMRTA1 ANKRD18B PHF24 CA9 ENSG00000229273 GLIDR ZNG1E PCSK5 TLE4 DIRAS2
WHRN LMX1B LMX1B-DT LINC01503 PTGES TOR1B SETX TTF1 PIGA CTPS2 SAT1 SAT1-DT LOC127933115 NR0B1 TSPAN7 USP11 FAM156A EFNB1 SATL1 LOC124905233 ARMCX5 ARMCX5-GPRASP2 AL035427.1 AL035427.2 BEX4
BEX3 FGF13 AC245140.3 TP73 CASZ1 FHAD1 ARHGEF10L RPL11 NR0B2 ENSG00000229167 ENSG00000290045 BSDC1 AZIN2 CDCA8 KDM4A ENSG00000284989 DMAP1 TMEM53 ARMH1 ELAVL4 PRKAA2 ENSG00000237352 RPSAP65 LRRC7 PIGK
ENSG00000289212 TTLL7 ARHGAP29-AS1 NTNG1 GSTM3 KCND3 TAFA3 PHTF1 HIPK1 HIPK1-AS1 RNVU1-27 VPS72 KCNN3 ENSG00000203761 SMG5 ARHGEF11 PEX19 LY9 TSTD1 ENSG00000270149 USF1 ENSG00000289121 GORAB GORAB-AS1 ENSG00000231424
FMO1 KLHL20 ENSG00000273062 KCNT2 INAVA TMCC2 SLC26A9 AL713965.1 IL19 NEK2 SUSD4 ENSG00000213032 LOC124904535 ENSG00000229291 RGS7 LOC124904601 ZNF670-ZNF695 ZNF670 AL513303.1 CELF2 PLXDC2 LOC124902388 LRRC37A6P LINC00845 RTKN2
ENSG00000277981 AL512662.2 NRG3 AL096706.1 GRID1-AS2 MYOF ARHGAP19 ARHGAP19-SLIT1 ENTPD7 AL133353.1 GBF1 SUFU CALHM2 COL17A1 SHOC2 BBIP1 PRLHR EEF1AKMT2 ENSG00000258539 IFITM2 ENSG00000288681 BMAL1 ENSG00000290083 LINC02733 PLAAT3
MAP4K2 MIR3163 ENSG00000284625 ME3 DEUP1 BARX2 JAM3 ACAD8 THYN1 MIR3649 FAM90A1 ALG1L10P ENSG00000256155 HEBP1 PTPRO IPO8 AC012673.1 ENSG00000273015 AC011603.3 AC068987.2 TMDD1 MIR615 DGKA GLS2 ENSG00000285528
ENSG00000228144 CPM LINC02391 PLXNC1 ENSG00000257489 GOLGA2P5 OAS1 SUDS3 LOC124903031 SIRT4 ENSG00000256128 LOC107984132 MPHOSPH8 GJB2 CDX2 ENSG00000225039 UBE2L5 ENSG00000226519 SMIM2-AS1 CNMD POU4F1 FARP1 ENSG00000260992 PRECSIT GRTP1
ENSG00000233695 AL161668.4 CHD8 KHNYN CBLN3 AL365295.2 AL049874.3 ENSG00000258989 AKAP5 ZFYVE26 AL133313.1 MAP3K9-DT ACOT1 AC013451.2 ESRRB SPATA7 C14orf132 ENSG00000258793 TNFAIP2 JAG2 ANKRD63 DISP2 ENSG00000289148 KNSTRN TYRO3
TTBK2 HYPK COXFA4L3 SEMA6D SCG3 ENSG00000287500 MIR2116 RAB8B PLEKHO2 ENSG00000249240 MEGF11 SPESP1 SPESP1-NOX5 MIR4513 ENSG00000260483 NEIL1 CEMIP ABHD2 AC013565.3 KIF7 WDR93 PEX11A ENSG00000289200 AC015660.5 ENSG00000226942
SNORA64 NPW NTN3 PRSS33 AJ003147.1 ERCC4 TMC7 OTOA LCMT1-AS1 ZNF688 AC002310.2 HSD3B7 SYNAGE ENSG00000260031 BBS2 LOC388282 ENSG00000280163 PSMB10 CDH3-AS1 ATXN1L ZNRF1 CBFA2T3 ENSG00000198211 OVCA2 AC090617.10
LOC101927839 RAP1GAP2 UBE2G1 SMTNL2 ACADVL ENSG00000271002 NTN1 RASD1 ENSG00000289213 RAB34 GOSR1 SLFN12L ATXN7L3-AS1 ADAM11 HEXIM2 ENSG00000224505 NPEPPS AC009720.1 MRPL27 EME1 CACNA1G MMD SCPEP1 TSPOAP1 ENSG00000289147
SEPTIN4 ENSG00000289587 AC006947.1 AC007448.5 KCNJ2 ENSG00000265342 UNC13D PRCD ST6GALNAC2 LOC400622 LOC124904076 METRNL EPB41L3 LAMA1 APCDD1 ANKRD20A5P CYP4F35P ENSG00000263748 ENSG00000280365 ENSG00000286583 LINC01910 AC012615.5 LINC01775 ENSG00000252408 PLIN3
MIR6791 RETN EPOR ZNF69 ZNF700 ENSG00000267179 TRIR HOMER3 ENSG00000269019 ENSG00000213999 PBX4 ZNF101 ZNF429 ZNF568 CAPN12 MEGF8 ETHE1 RTN2 FOXA3 AP2S1 PLA2G4C MAMSTR TEAD2 FLT3LG ENSG00000273189
AC010325.2 KLK8 KLK13 ZNF808 COX6B2 AC006116.9 ZNF542P ZNF548 ENSG00000269533 ZNF606 ZNF606-AS1 ZSCAN18 ENSG00000223751 LINC01115 SNTG2-AS1 SNTG2 SOX11 ENSG00000224128 ENSG00000224361 LOC105374378 EHD3 AC009229.1 FOXN2 LOC105374593 ENSG00000115239
ENSG00000227799 ENSG00000226756 ENSG00000257800 SEMA4C AC092667.1 ENSG00000230690 RABL2A ACTR3-AS1 LINC01191 DPP10 DPP10-AS1 LIMS2 NOC2LP1 NMI ACVR1 UPP2 LINC01806 GALNT3 AC009495.3 ATP5MC3 HOXD9 IFT70B ZNF385B MIR1258 OSGEPL1
OSGEPL1-AS1 STRADB TRAK2 ALS2 DOCK10 ATG16L1 AC012076.1 KLHL30 SNED1 MTERF4 ENSG00000289253 RAD21L1 SNRPB PCSK2 AL359511.3 SLC24A3 ENSG00000287430 PAX1 ENSG00000282995 TP53INP2 SAMHD1 TOX2 KCNK15 TNNC2 SNX21
ENSG00000236352 RN7SL170P BMP7 SLC17A9 LOC102724159 CHODL MIR155 SON RSPH1 RSPH1-DT PICSAR ENSG00000288842 ENSG00000289511 AP000547.3 TPTEP1 DGCR2 AC004471.1 RPL8P5 AC007663.4 LINC01637 AP000553.9 EMID1 OSM SF3A1 CCDC157
AL022313.2 ENSG00000287236 LGALS1 EIF3L SCUBE1-AS1 FBLN1 CERK CR559946.1 SYN2 CMTM6 ARPP21 ITGA9 GASK1A MIR5787 CACNA1D LINC00877 ENSG00000272710 ENSG00000290410 GAP43 ARHGAP31 CD86 SEMA5B ADCY5 NUDT16L2P NPHP3
